Organism: Homo sapiens
Source: Human Phenotype Ontology gene annotations

Genes with this phenotype in their diseases (5):
- HLA-DPA1 (major histocompatibility complex, class II, DP alpha 1): Granulomatosis with polyangiitis (ORPHA:900, frequent)
- HLA-DPB1 (major histocompatibility complex, class II, DP beta 1): Granulomatosis with polyangiitis (ORPHA:900, frequent)
- CTLA4 (cytotoxic T-lymphocyte associated protein 4): Granulomatosis with polyangiitis (ORPHA:900, frequent)
- PRTN3 (proteinase 3): Granulomatosis with polyangiitis (ORPHA:900, frequent)
- PTPN22 (protein tyrosine phosphatase non-receptor type 22): Granulomatosis with polyangiitis (ORPHA:900, frequent)

Phenotype: Anti-neutrophil elastase antibody positivity
The presence of autoantibodies (immunoglobulins) in the blood circulation that react against neutrophil elastase.
Identifier: HP:0034104
Parent terms: is a Autoimmune antibody positivity
